Gene set: G50427EO
Species: Homo sapiens
Database: Harmonizome dataset GlyGen Glycosylated Proteins
Link: https://glygen.org/glycan/G50427EO
Set type: glycan
Association: protein-ligand (chemical) associations curated from protein association studies
Measurement: association by literature curation

Genes (17):
AZGP1, APOD, ALCAM, LUM, LCP1, CLU, LAMP2, LAMP1, CSN1S1, UMOD, ITGB1, BTN1A1, PIGR, CD59, CD276, PTK7, SERPINA3
